Transcription factor: ANKZF1 (ankyrin repeat and zinc finger peptidyl tRNA hydrolase 1)
Species: Homo sapiens
Database: ChEA3 tissue library, osteoblast
Content: genes co-expressed with the factor in samples of this tissue

Co-expressed genes (300):
ZNF337, MZF1, PRSS53, WSB1, RHBDL1, TTLL3, APBB3, PLXNB2, NSUN5P1, PPP1R16A, CLK2, RSRP1, PKD1P6, MAPK8IP3, GTF2IP20, MAN2C1, HSF4, AJM1, RECQL5, KDM4B, SCAND2P, ACAD10, LCAT, NPIPA1, RP4-800G7.2,
LENG8, RABL2A, ZNF767P, EME2, TBC1D3L, BTBD19, TMEM234, TNK2, NEIL1, ZSCAN18, SEC31B, AP1G2, RHBDF1, DENND6B, INTS3, TRIM52, PKD1, UBAP1L, MST1P2, CCNL2, TRPV1, IKBKB, PABPC1L, MST1, KHNYN,
VARS2, RNF215, ASIC3, TUBGCP6, FAM219B, PKD1P1, YJEFN3, IDUA, CRMP1, PILRB, STX16, ZNF692, SPPL2B, SLC25A37, PPP1R3E, TRIM66, AHSA2P, CCDC154, PNISR, POLR1HASP, GDPD3, MICALL2, MAMDC4, PARP6, RP11-574K11.31,
ZNF117, HOOK2, FHIP1B, GPR173, ACADVL, ADAMTS13, HDAC10, SRSF5, FAM156A, SGSM2, EDA2R, RP11-206L10.2, HEMK1, PHYKPL, CCDC78, USP35, CDK5RAP3, ZNF862, POGZ, FAM193B, WASH5P, ECHDC2, GTF2IP12, CALCOCO1, NISCH,
GABBR1, LUC7L, ZNF251, EZH1, TMED4, TEPSIN, RBM5, DOK3, ULK1, D2HGDH, DYNLT4, NBR2, ZNF276, OGT, DTX3, TEN1-CDK3, AGAP5, SLC12A4, AP000347.2, FBXL8, ELMOD3, AGAP6, RABL2B, RP11-5A19.5, ACAP3,
FLYWCH1, CSAD, SRSF6, CCDC191, NADSYN1, CH17-5A7.1, GLI4, GSDMB, EP400P1, WASH6P, CLDN15, GCNA, PLXNA3, SUPT7L, MRNIP, SFXN3, TUBG2, ZNF875, SLC26A10P, KHDC4, ZBTB48, LIME1, NXF1, ENO3, ABCD4,
GIGYF1, STK11IP, ATG16L2, PI4KAP1, ZGLP1, PAQR6, MYL5, RPL32P3, SNRNP70, NPDC1, SPG7, ZNF335, KIFC2, MST1L, CREBZF, NBPF11, FAM229A, ACAD11, TBC1D3B, SMARCD3, P4HTM, LAT, MIB2, SH2B1, FADS3,
CMYA5, ARMH1, SETD4, STAG3, PLEC, CROCC, MAST2, PI4KAP2, GOLGA2P7, AC234582.1, PCSK4, TMEM198B, SNAPC4, RNPC3, NDST2, HCN3, PLXNB3, MUC1, RP11-1212A22.4, CATSPERH, SLC23A3, STAG3L5P, SYNE4, NHLRC3, UNC13D,
GOLGA8N, AC138969.4, ZNF83, LTB4R, FAM157A, FGFR1, VAMP1, DNASE1L2, MATCAP1, ACCS, OSBPL3, KCTD7, KRABD4, TTC14, CHKB, DNAH1, ZNF160, AMT, PHF21A, PPP4R1L, POLM, LMBR1L, TP53I13, GTPBP2, C20orf204,
ZFYVE28, STAG3L2, MMP25, RUNX1, SIRT7, CLK1, GBA2, CIRBP, NBPF12, ACAD8, ACIN1, HDAC6, ZNF274, RP11-958N24.1, SMG1P7, IL18BP, STAG3L3, FCHSD1, SEC61A2, RTKN, NRBP2, CFAP44, RP11-949J7.8, RP4-583P15.15, GRIPAP1,
ADAM17, TAFAZZIN, PRKY, HPX, MNMIP1, KDM2A, LPAR2, DMWD, ZMIZ2, ABCA2, DMTF1, PAN2, ZNF133, STK36, LMNTD2, HERC2P9, PHF1, MTMR11, TMEM198, RBM33, CYTH2, ZNF514, DCAF8, CAPS, ZFTRAF1,
WASH2P, GOLGA8B, TNFRSF10B, L3MBTL1, AKAP8L, ZNF577, HERC2P2, GBA1LP, TBC1D20, AC024560.3, FCSK, CLDN12, RP11-33O4.2, SPATA18, RP11-793H13.10, SDHAP1, RBM6, GTF2IP13, PLK3, TMEM80, AGAP4, MBD6, NOL3, ZNF316, CACNB1
